Transcription factor: nhr-11 (NR LBD domain-containing protein;Nuclear hormone receptor family member nhr-11)
Species: Caenorhabditis elegans
Database: TFLink, small- and large-scale evidence

Targets (804):
glr-6, unc-94, hrpr-1, cye-1, hint-3, prp-19, cts-1, egl-30, rpn-11, rpl-36, alh-1, zfp-3, ddp-1, bath-42, sgt-1, hsp-1, rps-9, rps-21, asb-2, srd-1, let-607, sas-5, nud-2, athp-1, ufd-3,
mdl-1, ubc-25, atf-6, ND2, acs-17, dhs-9, hmg-1.1, mrpl-45, pab-1, hel-1, zen-4, fcd-2, nhr-119, rab-1, patr-1, nmat-2, act-3, plrg-1, gex-3, rme-4, abhd-5.2, scc-2, rog-1, unc-80, cls-2,
mrpl-28, hrpa-1, gsy-1, hst-2, acs-19, lpd-7, sptl-3, larp-1, uggt-1, sre-23, rpl-30, ears-2, gbb-2, hach-1, npp-6, mrp-2, spr-2, pcf-11, rbg-3, rps-13, mdt-19, snrp-40.1, lgg-2, tasp-1, syf-2,
unc-23, cpf-2, plpp-1.3, rpl-19, rps-29, fau-1, cccp-1, tig-2, dnj-14, ucr-2.2, bag-1, suco-1, clsp-1, pck-2, rps-23, hpr-17, cbp-1, vab-10, ppk-3, hlh-30, nsf-1, kgb-1, trap-3, rpl-13, madf-11,
abhd-11.2, simr-1, wdr-46, rpl-9, wdr-23, rab-3, CYTB, rbd-1, pde-12, jmjd-4, gasr-8, par-2, gfi-2, sld-2, chmp-7, ipgm-1, emb-1, malt-1, nrde-4, spk-1, rpl-38, srv-15, eef-1G, fkh-7, bcat-1,
lsm-6, atp-3, kin-29, cct-5, rpl-5, rpl-15, rpl-41.2, ify-1, ech-2, ntl-2.1, hsp-110, hmgs-1, gcy-33, rpl-28, thoc-5, nhx-5, clu-1, dnsn-1, eat-16, ptp-3, timm-23, nra-2, aipl-1, xbp-1, tre-1,
tsp-6, brc-1, sdz-35, icd-2, fbxc-19, crim-1, cdk-7, rpl-32, haf-3, egl-4, tomm-20, rnr-1, rfc-4, alh-9, ctf-4, idh-1, epg-7, wrt-3, cap-2, ego-2, mes-2, drap-1, tag-294, rpl-29, vha-12,
tbc-14, lin-66, nhr-142, mut-15, srpa-68, tos-1, npp-18, lin-13, pms-2, dbt-1, mev-1, madf-9, ttr-16, shk-1, lin-53, ND5, mep-1, otub-2, lin-9, tars-1, ckk-1, gst-5, supr-1, rocf-1, tag-280,
mdt-6, tbb-2, pdi-3, mcm-2, chaf-2, hsp-90, ctc-2, marc-6, rps-10, rps-14, fic-1, pck-1, ceh-38, asd-2, gpap-1, nep-26, rpl-11.2, rps-15, rpl-24, hsp-12.6, ant-1.1, myrf-1, denn-4, mig-22, mlk-1,
aip-1, kpc-1, ckb-4, tag-65, xnd-1, mab-10, ND3, pro-1, reps-1, usp-3, hsp-60, kin-14, pfd-6, lin-5, wee-1.3, akap-17A, tba-2, rab-5, dpf-3, zip-2, rheb-1, mig-5, ash-2, npp-14, mex-1,
spas-1, his-11, atf-4, taf-12, rpl-7A, rbf-1, ubr-4, ddo-2, lin-35, btf-1, cyc-2.1, acaa-2, jun-1, rps-28, plp-2, set-21, cutl-23, dur-1, gtsf-1, ntl-11, col-71, rps-15A, imp-3, eef-1B.1, kbp-3,
vps-51, srh-2, arf-6, vig-1, paqr-2, rpa-2, sti-1, rps-6, rpl-36A, mlcd-1, lin-38, let-70, cyp-13A8, kel-3, aps-3, aakg-4, smr-1, cnk-1, pbrm-1, hsr-9, rpn-2, cyp-13A2, dnj-9, hrpu-1, iff-2,
set-16, eif-6, wht-3, chd-7, txt-13, fipr-17, lig-4, sek-3, cup-16, pqn-21, ugt-64, tag-340, serp-1.1, pafo-1, rabx-5, svh-5, nuo-1, eif-3.J, pqn-51, atx-2, dpm-3, bca-1, ubq-2, cgh-1, rpl-21,
epc-1, pdi-2, maph-1.1, sec-24.1, smp-2, ddx-17, mcrs-1, fib-1, har-1, rrf-2, rps-20, sar-1, ost-1, tag-281, rsl-24D1, gmps-1, pola-1, ran-4, rps-12, ain-1, kel-1, cup-14, vps-37, ima-2, pfd-1,
tsn-1, crh-1, spn-4, rpl-7, eif-3.B, mrpl-55, mif-3, acs-16, fbxl-1, mans-4, cmk-1, spat-1, ssb-1, mif-4, nmad-1, cox-5A, pigm-1, rpl-35, idhb-1, rps-24, scpl-3, sup-9, alg-5, polh-1, adr-1,
rpl-18A, dad-1, jmjd-1.2, snr-4, cdc-14, mog-4, glit-1, mars-1, ubc-6, din-1, mtcu-2, scav-3, ifet-1, zipt-9, adh-1, lem-2, xbx-3, ttc-4, ucr-2.1, mrps-17, slrp-1, cct-8, rpb-11, ile-2, acin-1,
lin-54, lect-2, got-1.2, fust-1, set-4, ctc-1, ari-1.1, pqn-70, imb-1, nol-56, smg-2, abcf-3, natc-1, vha-1, fbxb-85, uba-5, cyc-1, sym-4, hsp-3, sdc-2, prp-8, rab-11.1, mob-3, unc-115, bet-2,
atad-3, sms-2, gly-13, allo-1, dpy-27, ins-39, dnj-13, frm-10, ric-3, gpdh-2, dur135, ndk-1, ttc-7, tag-196, haf-6, rpl-3, lin-7, lgg-1, spe-39, unc-16, hrg-1, kars-1, tiar-2, crt-1, rsr-1,
sca-1, fbxa-3, rpl-12, vps-32.1, nol-58, nhr-68, dna-2, pdhk-2, pqn-59, sup-35, cel-1, rps-27, sco-1, unc-85, rab-7, rpsa-1, ztf-7, rde-4, nhr-35, isp-1, cox-6B, dhhc-11, abcf-2, rde-2, tag-30,
eel-1, rde-8, oga-1, eif-3.E, vha-8, hrpu-2, unc-14, pak-2, ekl-4, sri-5, frg-1, ptrn-1, thoc-7, dim-1, srh-16, dhhc-9, sec-15, tctn-1, dld-1, snt-2, cfim-1, cpt-2, nbet-1, cebp-1, rbc-2,
piit-1, pcn-1, lin-59, pdzd-8, nrde-2, pqn-87, aat-3, vdac-1, chk-1, lsm-1, wip-1, ech-1.2, ubql-1, rps-17, nhr-105, vps-60, ftt-2, fahd-1, ruvb-2, cct-6, vha-13, gsa-1, acy-3, swsn-3, imb-3,
cyn-3, met-1, pbs-3, rpl-35A, rab-18, mrpl-12, mup-2, taf-4, hpo-29, hex-3, phm-2, mxl-3, ubq-1, spd-5, srj-1, ints-4, pmk-2, his-2, mnk-1, tmem-107, rps-4, vem-1, seip-1, vps-36, eef-2,
pdi-6, rmd-2, pqbp-1.1, icd-1, rsp-6, unc-49, spat-3, daf-19, egg-5, nspf-1, mdt-22, hlh-11, cct-1, sta-1, aakg-5, pcmd-1, tnt-2, ND1, rpl-6, fubl-3, srv-21, cept-2, nhl-2, ztf-3, rpl-22,
egl-21, rae-1, tim-1, attf-2, timm-17B.1, gei-8, ubc-3, hmg-6, alh-8, his-1, atp-1, rpl-10a, cox-14, mdt-26, twf-2, sqv-3, his-3, ran-5, apb-1, hat-1, jhdm-1, myrf-2, dpy-23, ahcy-1, snb-1,
jtr-1, lim-9, unc-33, cJTB-like, ivns-1, hrpl-1, nhr-32, fld-1, islo-1, nhr-15, dhhc-7, mig-38, pdl-1, arrd-19, tag-243, hrpk-1, asg-2, sor-3, rfp-1, rbm-42, atgl-1, mrpl-37, rpl-37A, nhr-11, sucl-1,
syd-2, atg-18, ift-43, trm-2A, rps-7, oaz-1, syx-5, mrpl-49, rps-26, rps-19, ndfl-4, bre-4, sym-3, wve-1, rpn-3, klc-1, rom-4, ipla-2, mekk-3, rpl-39, fkb-1, cdc-6, mmcm-1, usp-39, cct-7,
cox-5B, ppm-2, fbxa-90, kbp-4, cdk-5, cdc-48.1, hlh-1, ctc-3, trap-2, maa-1, nduf-9, efl-1, dnj-29, aka-1, mek-1, crn-7, cox-6A, rbm-39, agt-2, smu-2, cdgs-1, npr-23, larp-5, mrpl-47, nurf-1,
eif-2Bbeta, nfx-1, nhr-48, mppb-1, rpb-3, prcc-1, wapl-1, catp-4, nhr-47, spe-17, rund-1, twk-43, slc-25A42, manf-1, plin-1, lea-1, atp-6, rpl-23A.2, let-721, mtm-3, spc-1, bath-36, ska-3, set-26, wwp-1,
rpl-4, btbd-10, pas-4, rbg-1, clec-53, sqd-1, lin-46, zig-7, zfp-1, immt-1, ceh-20, icl-1, mrps-21, hal-3, puf-9, pri-2, snf-11, cyn-1, nhr-50, atp-2, sdha-1, pabp-2, rpl-14, sec-3, txdc-9,
coa-4, ahsa-1, gsp-2, lmd-2, smu-1, aco-2, epg-6, rps-3A, npp-3, akir-1, htz-1, farl-11, cyn-7, vps-25, nipi-3, idhg-1, mrck-1, zip-4, dnj-22, dnj-19, cyp-33C8, rpl-31, ppm-1.A, ubxn-3, swp-1,
mtss-1, rpl-23, misc-1, rpl-18, eef-1A.1, ekl-5, npp-8, sre-1, cnb-1, sir-2.2, cpsf-1, ubc-7, zip-11, strl-1, pqn-71, ccz-1, act-1, akt-2, lin-28, rps-27A, rpl-17, pbs-2, pbs-1, exo-1, nspc-17,
sec-61.B, sec-61.G, coq-3, ric-19, tub-2, col-38, pqn-39, fbxb-58, epn-1, drr-2, vps-2, eif-3.C, acs-2, mek-5, mrpl-23, mrps-7, chst-1, twk-5, ipla-6, acy-1, gtbp-1, ikke-1, dnj-28, pgph-3, top-2,
bud-31, unc-108, bmy-1, algn-5
